# Carnevale syndrome

Organism: Homo sapiens
Source: Enrichr library Rare Diseases AutoRIF ARCHS4 Predictions
Set type: genes associated with a disease
Resource: https://amp.pharm.mssm.edu/geneshot/

Genes (200):
A1BG A1CF A2M ABCB11 ABCB4 ABCC6 ABCG5 ABCG8 ACOT12 ACOX2 ACSM2A ACSM2B ACSM5 ADH1A ADH1B ADH1C ADH4 ADH6 AFM AGT AGXT AGXT2 AHSG AKR1C4 ALB
ALDH1L1 ALDH4A1 AMBP ANG ANGPTL3 AOX1 APCS APOA5 APOC1 APOC2 APOC3 APOC4-APOC2 APOF APOH ARG1 ASGR1 ASGR2 BAAT BHMT2 C1R C1RL C1S C2 C2orf72 C3
C3P1 C4A C4B C4BPA C4B_2 C5 C6 C8A C8B C9 CES1 CFB CFH CFHR1 CFHR2 CFHR3 CFHR4 CFHR5 CFI CP CPB2 CYP2A6 CYP2B6 CYP2C18 CYP2C8
CYP2C9 CYP2D6 CYP2E1 CYP4A11 CYP4A22 CYP4F2 CYP8B1 DMGDH DPYS EHHADH EPHX1 F11 F12 F13B F2 F5 F7 F9 FABP1 FGA FGB FGG FGL1 FMO3 FMO5
FTCD G6PC1 GBP7 GCKR GJB1 GLYAT GLYCTK GYS2 H6PD HAO1 HAO2 HGD HGFAC HNF4A HNMT HP HPD HPN HPR HPX HRG HSD17B6 HYAL1 INHBC ITIH1
ITIH2 ITIH3 ITIH4 KNG1 MAOB MAT1A MBL2 MLXIPL MST1 MST1P2 MTARC2 MTND4P20 NR1H4 NR1I2 OAF ORM1 ORM2 OTC PAH PCK1 PCK2 PDGFRB PGLYRP2 PIPOX PLG
PLGLB2 PODN PON1 POR PROC PRODH2 PROS1 RARRES2 RBP4 RBP5 RGN RP4-608O15.3 RP5-966M1.6 SAA4 SARDH SEC16B SELENOP SERPINA1 SERPINA11 SERPINA3 SERPINA4 SERPINA5 SERPINA7 SERPINC1 SERPIND1
SERPINF1 SERPINF2 SERPING1 SLC22A1 SLC22A7 SLC25A47 SLC28A1 SLC2A2 SLC38A3 SLC39A14 SLCO1B1 TAT TDO2 TF TFR2 TMEM176A TMPRSS6 TMT1A UGT1A4 UGT2B10 UGT2B15 UGT2B4 UGT2B7 UROC1 VTN
